# establishment of skin barrier

Organism: Homo sapiens
Source: Harmonizome dataset GO Biological Process Annotations 2025
Set type: biological process
Association: gene-biological process associations from curated gene annotations
Measurement: association by literature curation

Establishment of the epithelial barrier, the functional barrier in the skin that limits its permeability. (Gene Ontology, GO_0061436)

Genes (22):
ABCA12, ALOX12, ALOX12B, ALOXE3, CLDN1, CLDN4, CYSRT1, FA2H, FLG, FLG2, HRNR, IL18, KDF1, KRT16, LSR, RCAN1, REXO2, SLTM, STMN1, TMEM79, TP63, UGCG

Link: http://amigo.geneontology.org/amigo/term/GO:0061436
